# negative regulation of phospholipid biosynthetic process

Organism: Schizosaccharomyces pombe
Source: Gene Ontology annotations
Aspect: biological process
Evidence codes: ISO sequence orthology

Any process that stops, prevents, or reduces the frequency, rate or extent of the chemical reactions and pathways resulting in the formation of phospholipids.

Genes annotated directly (2):
- nem1 (Nem1-Spo7 phosphatase complex catalytic subunit Nem1): involved in, ISO
- nem2 (protein phosphatase regulator Nem2): involved in, ISO

Further genes annotated to more specific terms (4):
sds23, scs22, scs2, ppe1

Identifier: GO:0071072
Synonyms: down regulation of phospholipid biosynthetic process; down-regulation of phospholipid biosynthetic process; downregulation of phospholipid biosynthetic process; negative regulation of phospholipid anabolism; negative regulation of phospholipid biosynthesis; negative regulation of phospholipid formation
Parent terms: is a negative regulation of lipid biosynthetic process; is a regulation of phospholipid biosynthetic process; is a negative regulation of phospholipid metabolic process
Regulates: negatively regulates phospholipid biosynthetic process
Child terms with annotated genes: negative regulation of 1-phosphatidyl-1D-myo-inositol 4,5-bisphosphate biosynthetic process (2); negative regulation of isopentenyl diphosphate biosynthetic process, mevalonate pathway (2)
